# Aneurysm of artery of lower extremity

Organism: Homo sapiens
Source: Enrichr library PheWeb 2019
Set type: genes mapped to variants associated with a trait
Resource: http://pheweb.sph.umich.edu/

Genes (18):
- ADAM30 (ADAM metallopeptidase domain 30)
- AMBRA1 (autophagy and beclin 1 regulator 1)
- BPNT2 (3'(2'), 5'-bisphosphate nucleotidase 2)
- C2CD3 (C2 domain containing 3 centriole elongation regulator)
- C4orf33 (chromosome 4 open reading frame 33)
- CSTPP1 (centriolar satellite-associated tubulin polyglutamylase complex regulator 1)
- GADL1 (GAD like acidic amino acid decarboxylase 1)
- LPIN1 (lipin 1)
- MAP3K7 (mitogen-activated protein kinase kinase kinase 7)
- MAT2B (methionine adenosyltransferase 2 non-catalytic beta subunit)
- MGRN1 (mahogunin ring finger 1)
- NAP1L3 (nucleosome assembly protein 1 like 3)
- PACSIN3 (protein kinase C and casein kinase substrate in neurons 3)
- PPME1 (protein phosphatase methylesterase 1)
- RIPK2 (receptor interacting serine/threonine kinase 2)
- SLC22A10 (solute carrier family 22 member 10 (gene/pseudogene))
- SLC7A5 (solute carrier family 7 member 5)
- ZFX (zinc finger protein X-linked)
